# dendrite

Organism: Homo sapiens
Source: Harmonizome dataset GeneRIF Biological Term Annotations
Set type: biological term
Association: gene-biological term associations from literature-supported statements describing functions of genes
Measurement: association by literature curation

A neuron projection that has a short, tapering, often branched, morphology, receives and integrates signals from other neurons or from sensory stimuli, and conducts a nerve impulse towards the axon or the cell body. In most neurons, the impulse is conveyed from dendrites to axon via the cell body, but in some types of unipolar neuron, the impulse does not travel via the cell body. (Gene Ontology, GO_0030425)

Genes (33):
AKT1, APP, ARAF, ARHGEF25, CAMK2B, CDK16, CDK5, CDYL, CTNNB1, DPYSL5, EZH2, FBXO31, GRIN3A, HTT, ITGB1, LRRK2, MIR340, MYO5A, NF1, NOS1AP, PLXNB1, PPFIA1, PRKCD, PRKCZ, PTPRF,
RHOA, RHOD, ROBO1, SEMA7A, SMARCA4, SYNCRIP, TAOK2, UBE3A
